Organism: Rattus norvegicus
Source: miEAA, GO Annotations indirect mature

microRNAs (11):
- rno-miR-132-3p
- rno-miR-376b-5p
- rno-miR-195-5p
- rno-miR-206-3p
- rno-miR-124-3p
- rno-miR-10b-5p
- rno-let-7d-5p
- rno-miR-134-5p
- rno-miR-145-5p
- rno-miR-139-5p
- rno-let-7a-5p

microRNA set: regulation of long-term neuronal synaptic plasticity (GO:0048169)
